Organism: Saccharomyces cerevisiae
Source: YeastEnrichr library GO Biological Process 2018
Set type: genes annotated to a Gene Ontology biological process

Genes (66):
RIX1, MRPL19, LSM3, RPS19B, NAB6, CUS1, RPS0A, RDS3, SPB4, SMD2, DRS1, TIF5, PRP31, PBP1, IST3, RSA4, RPL25, SKY1, RPS10B, SUI3, THP2, SSF1, SSF2, RPS11B, GCD11,
RPS10A, RPL3, PUB1, RPL10, SUI1, RIE1, RPB4, EDC3, SUI2, TMA64, RPS11A, RPL5, MUD2, YJU2, RSA3, SMD3, TIF6, CWC24, SPP381, RPS5, PRP38, LSM4, RPS19A, PRP45, DRS2,
REX4, SPP382, BRX1, YSF3, NOG1, MRN1, HSH155, SMD1, PAT1, RRP7, RSA1, TIF4631, NIP7, TIF4632, RRP5, TIF3

Gene list: ribonucleoprotein complex assembly (GO:0022618)
